# DL-Glutamic acid

Organism: Homo sapiens
Source: DSigDB
Evidence: text mining of abstracts

Genes named with it (1):
- LDHA (lactate dehydrogenase A): PMID 24518203, 20651809, 22901528, 20722249, 25055626
